Organism: Schizosaccharomyces pombe
Source: PomBase single-locus phenotype annotations

Genes whose perturbation gives this phenotype (1):
- phx1 (DNA-binding transcription factor, stationary phase-specific Phx1): phx1delta (deletion, Substance quantification) PMID:25102102

Phenotype: decreased cellular thiamine level during stationary phase
A cell phenotype in which the amount of thiamine measured in a cell is lower than normal when the population in which the cell is found is in stationary phase.
Identifier: FYPO:0004900
Synonyms: decreased cellular thiamine level in stationary phase; decreased cellular vitamin B1 level during stationary phase; reduced cellular thiamine level during stationary phase
Parent terms: is a decreased level of substance in cell
